miR-125-5p (seed CCCUGAG)
Homo sapiens, TargetScanHuman 8.0

Members: hsa-miR-125a-5p UCCCUGAGACCCUUUAACCUGUGA; hsa-miR-125b-5p UCCCUGAGACCCUAACUUGUGA; hsa-miR-4319 UCCCUGAGCAAAGCCAC

Method: default predictions from seed matches in 3' UTRs; a lower score predicts stronger repression

Cumulative weighted context++ score -0.4 or lower (168):
TMEM168, BAP1, ZSWIM6, PPP4R3A, PODXL, KLF13, KLHL31, RABEP2, FBXW4, LIN28B, NR6A1, PSME3, LBH, FAM169BP, RIN3, TMEM161B, CYP24A1, ETV3, FAM131B, VWC2, HINFP, GMIP, DUS1L, LFNG, NXF1,
WARS1, IRF4, DHX33, MAPK12, ST8SIA4, ZFP62, PDE7A, BMF, MYT1, SEMA4D, TTPA, PLEKHA8, MFHAS1, ABTB1, KCNS3, LIPA, ACHE, TSNARE1, PTPN18, ZSWIM5, BIN2, TRIAP1, ENPEP, PRDM1, C1orf210,
SLC39A9, KHNYN, VPS4B, KLHL6, THEMIS2, ENTPD1, TRIM71, HDDC3, TNFAIP3, NHSL3, IER2, STARD13, TOR2A, LVRN, NEU1, SCN2B, DRAM2, KCNK10, MAP3K11, GJC1, MAP3K10, SBNO1, MAVS, KLC2, SYVN1,
SH3TC2, CDC42SE1, SIRAL2, ATP10D, ACTMAP, TAFAZZIN, SLC25A15, APOC4, RAD54L2, SLITRK6, SLC35A4, SCARB1, LRRC10B, OLFML2A, MTF1, ARID3A, ABHD3, CDH5, DIS3L2, SANBR, SLC26A6, TBC1D1, SGPL1, EIF1AD, OSBPL9,
SERTAD3, CORO2A, LIN28A, ZSWIM4, VTCN1, MSI1, BAK1, BDH1, SAMD10, RFXANK, SLC25A35, ZFYVE1, TIFAB, ZNF624, KMT5C, MAP2K7, SLC68A1, MEGF9, RYBP, RPS6KA1, CCNJ, KCTD15, IL6R, TYSND1, TMEM135,
PSMB8, SYT2, PRXL2A, TSEN54, TTC7A, TNFSF4, BLZF1, GCNT1, RAB3D, MAN1B1, ESRRA, BORCS6, GALNT14, PPT1, PSTPIP2, CSNK2A1, NLRC5, PRRC1, SAMD14, ARID3B, NIPAL4, NATD1, NPL, GREB1L, TET2,
NECAB3, RUFY3, SUV39H1, GRB10, PPP1R12B, ZNF460, GFUS, C19orf38, SWSAP1, PCTP, SSTR3, CGREF1, DOCK3, KCNIP3, ABHD6, UBE2G1, RS1, C6orf47

Score from -0.4 to -0.2 (386):
ABCC5, AC140061.12, ACER2, ACSL6, ACVR1C, ADAM9, ADAMTS14, ADD2, AGGF1, AIFM1, AIRIM, AKAP1, AKT1S1, AL626787.1, ALDH1A3, ALPK3, AMER2, ANGPT2, ANKRD13B, ANKRD33B, ANKRD44, ANO6, ANPEP, ANTXR2, APC,
ARCN1, ARSI, ASB4, ATL2, B3GALNT2, B4GALT1, BCAT1, BCL2, BCL2L12, BCL2L2, BRPF1, BRWD1, BTG2, BTN2A2, C10orf105, CACNB3, CAMSAP3, CASP2, CBFB, CBX7, CCDC71L, CD248, CDC42BPG, CDKN2B, CDR2L,
CECR2, CELSR2, CEP85, CGN, CHAMP1, CHTF8, CIBAR2, CLDN12, CNNM1, COL4A3, COPZ1, CRB2, CSRNP1, CTDSP2, CYB5D1, CYTH1, DAAM1, DAZAP2, DDB2, DDX42, DENND6A, DGAT1, DIRAS1, DIS3, DKFZP779J2370,
DNAJB5, DNAJC14, DNAL4, DPF2, DPH2, DUSP3, DUSP6, E2F2, E2F3, EAF1, EBF4, ECE1, EDEM1, EEF1G, EIF2B5, EIF4EBP1, ELAVL4, ELL, ELOVL1, ELOVL4, ELOVL6, EMID1, ENPP1, ENTPD4, EPOR,
ERBB3, ESRRG, ETS1, EVA1A, EXO5, FAABTP, FAM107B, FAM135B, FAM222B, FAM234B, FAM78A, FBXO10, FBXO45, FGFR2, FLOT2, FMR1, FOXD2, FOXQ1, FUT1, GALNT7, GDF11, GDNF, GFOD2, GGA2, GGT7,
GK5, GLB1L2, GLTP, GOLGA5, GOPC, GPALPP1, GPC1, GPC4, GPC6, GPR107, GPR153, GRHL1, GSTM5, GTPBP2, H6PD, HAPLN1, HCN3, HIF1AN, HK2, HNF4G, HOXD1, HOXD9, HRK, IFFO1, IFNG,
IGSF11, IKZF4, IL16, INTS15, IPPK, IST1, ITGA1, ITGA7, ITGA8, ITGA9, JADE2, KCNA1, KCNB1, KCNH4, KCNH7, KCNJ6, KCNJ9, KCTD21, KDM4B, KIAA0319L, KIF18B, KLF16, KPNA6, LCLAT1, LCOR,
LGI2, LHX9, LIFR, LIMD2, LNPEP, LOXL1, LPAR4, LPCAT4, LPP, LRFN2, LRP4, LRRC8B, LURAP1L, LYPD6, MAF, MAMDC2, MAP3K1, MAPK14, MAPRE2, MBD1, MEGF8, MEIS2, MFN1, MLF2, MORC2,
MSRB3, MTMR3, MTUS1, MYO9A, NAIF1, NBEAL2, NCKAP5L, NDRG3, NEDD9, NKAPD1, NKIRAS2, NRXN1, NT5DC1, NUP210, OAZ2, OGFR, OPALIN, ORC2, OVOL1, PAFAH1B1, PAN2, PARM1, PARP11, PCDH1, PCGF6,
PCNX1, PCSK7, PELI2, PGAP3, PGCKA1, PGP, PHACTR3, PHC2, PHF20, PHOX2B, PI4K2B, PKP4, PMM2, PPME1, PPP1CA, PPP1R37, PPP2CA, PPP2R5C, PRMT2IP, PRSS35, PTAR1, PTH1R, QKI, QSOX2, RAB22A,
RAB6B, RAB8B, RAD51L3-RFFL, RAF1, RALGPS2, RAPGEF5, RAPGEFL1, RASA2, RASAL2, RASGRF1, RASGRF2, RASL10B, RASSF3, RBAK, RBM20, RBM24, RBM7, RCN3, REEP3, RETREG2, RETREG3, RFX3, RFX5, RHOQ, RHOT2,
RIPOR2, RNF121, RNF144B, RNF217, RORB, RP11-17M16.1, RP11-766F14.2, RREB1, SCLY, SCN5A, SCRT2, SEL1L, SELENON, SEMA4B, SEMA4C, SEMA4F, SGO1, SH3BP4, SH3BP5L, SHISA6, SHISAL1, SHTN1, SIM1, SIRT7, SIT1,
SLC16A6, SLC17A7, SLC24A2, SLC25A53, SLC27A4, SLC35C1, SLC38A9, SLC39A13, SLC46A3, SLC4A10, SLC4A4, SLC4A8, SLC66A2, SLC67A2, SLC7A1, SMCR8, SMG5, SNX18, SORT1, SRRM3, ST6GAL1, ST6GALNAC6, STAT3, STC1, STX6,
SULT4A1, SUN1, SUSD6, TADA2B, TAF5L, TAF9B, TAT, TBX4, TDG, TGOLN2, THY1, TIMM17B, TMCC2, TMED9, TMEM120B, TMEM123, TMEM132E, TMEM86A, TNFRSF1B, TOMM40, TP53INP1, TRAPPC6B, TRIB2, TRIM5, TRPS1,
TSPAN12, TSPAN14, UBASH3B, UBE2R2, UBE2W, UBN1, UBR7, UBTD1, ULK3, USP12, USP2, USP37, USP38, USP45, USP46, VAV3, VDR, VPS36, VPS37B, WDR1, WDR31, WIZ, XKRX, ZBTB34, ZBTB7A,
ZC3H12B, ZC3H7B, ZCCHC8, ZKSCAN5, ZNF12, ZNF281, ZNF385A, ZNF704, ZNF76, ZNF792, ZNRF3

Score weaker than -0.2, or not scored (377):
ATXN3 IL1RAPL1 ATXN1 CD34 MIDEAS ANO3 NCLN ATXN7 CACNG2 RFFL CPSF6 PIP4K2B INTS7 ZNF512B VANGL2 SVIP SFT2D2 TMTC2 B4GALT6 CSRNP3 REST SGSM2 DAAM2 DUSP7 BNIP2
SPTBN2 STX7 RORA ZBTB38 PSMB5 IER3IP1 KCNH1 PACS2 ATXN7L3 SPATS2 TMED1 SATB2 SP1 ZNF148 NAA40 TMEM170A CCBE1 TENT5A ONECUT2 RNF168 MAPK1IP1L TXNRD1 SGIP1 ABL2 PIK3C2B
COPS7B GDPD5 MCL1 RND2 MTUS2 APOL3 HNRNPUL2 RASGEF1A BSN UBE2J1 FOXK2 ELAC2 ASB6 PET100 EIF5A2 ZNF395 HMGCR HTR6 EPHA7 ERBB2 MIB1 MLX CPM ATP13A3 B4GALNT3
THRA PAK3 STIMATE NR5A2 HIPK3 BRD4 MYO1E MBOAT2 TXNDC16 MIGA1 SCARF2 UBE2L3 SLCO2A1 SRGAP2 STOX2 HIC2 BAG4 RYK ZNF304 RYR2 NOL4L LAS1L CLIP2 KNCN SACK1F
SCARF1 TACC2 ESYT1 MAPK10 SCUBE3 ERBB4 SLC23A2 MMP11 DRD2 CASTOR2 MARK2 SCARB2 NIN BTN2A1 CNNM2 TBC1D8B FOSL2 RIMKLA HNRNPR WIPF2 AHSA2P PAX9 FAT4 TMEM87B NIPA1
ADAMTS15 RAPGEF4 NAA25 SLC35G1 FRAS1 GINS4 SCN4B MAP3K9 FGFR1 MRPL17 TMBIM6 PROX1 ATOH8 PDK3 CPEB4 DNAL1 AREL1 NRG3 VCPIP1 ANKRD50 BTN3A1 PTRH2 SMURF1 RNF44 PLEKHM3
HYCC2 AKT3 SMG1 ARHGEF1 KCNC3 VANGL1 FAM43B ATXN1L MXD4 RAB3C SUV39H2 MYO18A ADAM11 NUP50 ZDHHC7 PLCG1 TAOK1 PSMB9 CORO2B GLIS2 CDK16 TMEM198 IKBKG CREB1 SESTD1
UCK2 MOCS1 SREBF2 CDC37L1 NEMP1 RBM38 TLE3 GXYLT1 ZDHHC9 FNDC3B STXBP5L PPM1A ANAPC16 MAPK8IP2 ZNF827 SLC7A6 NEO1 DNAJB1 RHOBTB2 AGO2 NCOR2 KNOP1 DVL3 UVRAG ZNF473
TSHZ2 CNTNAP5 AKAP13 DPYSL4 GRSF1 KCNH3 KLHL24 GRK5 RAP1A CRTC1 TGFBR1 INO80D ASXL2 TRAF6 ACOT13 NUDC ARF3 SMAD2 MBNL3 RBFOX2 PTPN1 MKNK2 SLCO2B1 SOCS4 ZNF652
ADAM17 ABAT NRM NUMBL CPEB3 SLC6A17 ZNF236 FHAD1 LUZP1 BPNT2 PTPRF AKAP19 ZNF570 CDK19 SLC60A2 SPSB4 YWHAG ASIC1 ZBTB37 RUSC2 PHYHIP PTPRU ABI2 TANC2 ERCC6
MEF2D AGO4 TBC1D16 BMPR1B BLTP3B TLK2 HOXB3 SZRD1 HCN1 FAM53C ZFHX2 CD300LF CRAMP1 NFIB SNTB2 KLF3 ACACB PEAK1 PPM1H NCAN ZBTB47 SCD ZNF691 PLAGL2 GAB4
SNAP29 SORCS2 ZC3H11A FGF14 SNX27 METTL24 VSIR ASXL3 BRSK2 POLR3H ZNF618 KATNIP ACVR2A SCRT1 MAP3K3 BMPR2 RIT1 YES1 NEK10 RGS7BP CCNJL CCDC85C EDC3 KDM7A BCLAF3
FUT4 CDS2 COL11A2 BAZ2A SOX12 TMEM229B NFIC YIPF6 SRF OTUB2 NIBAN2 PPAT JMY PPP2R1B SLC8A2 TNFAIP8 DTX4 PLXNA1 IPMK RNASEH2C RAB3IP TBC1D22B SARM1 SLC31A1 DCTN1
DPP9 LEP MGAT4A LIMK1 ACVR2B FAM89B CORO1C SP9 MSL1 IP6K1 SOX11 FOXN3 PPP1R9B G3BP1 ST18 ZNF699 KCNJ12 TET3 DICER1 DYRK2 ETV6 GRIN2A STMN3 TLCD5 FAM174B
ZSCAN29 CACNB1 PRKAA2 ATG4D SYT7 FRMD5 HMGB3 ZNF710 SEPTIN11 CPNE2 RNF144A KCNC2 HCN4 DAGLA DCP1A HMGN3 ARFGEF3 M6PR SH2B3 CAMK4 TEF NHSL2 YOD1 TSKU GAB2
TMEM170B IKZF3
